Epiblast cell, Embryo
Mus musculus, CellMarker 2.0

Cell Ontology: CL:0000352
Papers: Resolving early mesoderm diversification through single-cell expression profiling. Nature 2016 (PMID 27383781) | Single-Cell RNA-Seq Reveals Cellular Heterogeneity of Pluripotency Transition and X Chromosome Dynamics during Early Mouse Development. Cell reports 2019 (PMID 30840884) | IVEN: A quantitative tool to describe 3D cell position and neighbourhood reveals architectural changes in FGF4-treated preimplantation embryos. PLoS biology 2021 (PMID 34310594) | Induction of Rosette-to-Lumen stage embryoids using reprogramming paradigms in ESCs. Nature communications 2021 (PMID 34916498)
Tissue: Embryo
Condition: normal

Marker genes (5):
- Cripto (cripto, EGF-CFC family member): experiment (PMID 30840884, 34916498)
- Sox11 (SRY (sex determining region Y)-box 11): experiment (PMID 30840884)
- Pou5f1 (POU domain, class 5, transcription factor 1): experiment (PMID 34916498); single-cell sequencing (PMID 27383781)
- Nanog (Nanog homeobox): experiment (PMID 34310594)
- Gdf3 (growth differentiation factor 3): experiment (PMID 34916498)
